Gene set: Secondary malignant neoplasm of lung
Species: Homo sapiens
Database: Enrichr library DisGeNET
Set type: genes associated with a disease
Resource: https://www.disgenet.org

Genes (682):
ABCB1, ABCC1, ABCG2, ACKR3, ACKR4, ADAM10, ADAM12, ADAM17, ADAM23, ADAM28, ADAM9, ADAMTS1, ADD1, ADD3, ADGRE5, AGER, AGO2, AHR, AKAP12, ALDH3A1, ALK, AMH, ANGPT2, ANGPTL4, ANIB1,
ANO2, ANXA1, ANXA2, AR, ARF6, ARHGDIB, ARHGEF17, ARHGEF28, ARID1A, ARID4B, ARR3, ASAH1, ASS1, ATF3, ATF4, ATF7IP, ATM, ATN1, ATP6V0C, AZGP1, BAP1, BCAR1, BCAR4, BCL2, BCL6B,
BGLAP, BLID, BRAF, BRCA1, BRCA2, BRD4, BRMS1, BRMS1L, BSG, BTG1, BUD31, C1D, C1orf52, C1QA, C20orf181, CACYBP, CALR, CAPRIN1, CASP3, CASR, CAV1, CCDC6, CCL17, CCL18, CCL19,
CCL2, CCL21, CCL5, CCL8, CCN1, CCN2, CCN4, CCNA1, CCR4, CCR5, CCR7, CD24, CD274, CD34, CD44, CD47, CD58, CD82, CD86, CDC123, CDC42, CDCP1, CDK5, CDX2, CERS6,
CFLAR, CHPT1, CIMIP1, CKAP4, CLDN1, CLDN18, CLDN2, CLDN4, CLDN7, CLEC1B, CLIP1, CLU, CNMD, CNR1, CNTN1, COL15A1, COL18A1, COMMD1, CRYAB, CSF2, CST3, CSTA, CTLA4, CTNNB1, CTSB,
CTSD, CTSL, CTTN, CXADR, CXADRP1, CXCL12, CXCL14, CXCL8, CXCR1, CXCR3, CXCR4, CYGB, CYP4A11, DACT2, DCLRE1C, DCN, DDR2, DDX53, DHDDS, DHFR, DIAPH1, DLC1, DLX2, DLX5, DNAJB6,
DNAJB7, DNER, DROSHA, DSC2, E2F2, EDN1, EFNA1, EGF, EGFR, EIF4A1, EIF4A2, ELF3-AS1, ELF5, EML4, ENG, ENO1, EPHA8, EPHB2, EPHB4, ERBB2, ERBB3, EREG, ESR1, ESRP1, ETS2,
EWSR1, EYA2, EZH2, EZR, F3, F9, FABP5, FAIM2, FAM3C, FASN, FBXW11, FDFT1, FER, FERMT1, FGF1, FGF2, FGF23, FGF4, FGFR4, FHL2, FILIP1L, FLOT2, FLT1, FLT4, FMR1,
FN1, FNBP1L, FOSL1, FOXC1, FOXC2-AS1, FOXF2, FOXM1, FOXO1, FOXO3, FOXO4, FOXP3, FOXQ1, FPR2, FUS, FZD7, G3BP1, GATA3, GCNT2, GDE1, GHRH, GINS2, GJA1, GJB2, GLB1, GLI1,
GLRX3, GNB5, GPAT3, GPI, GPNMB, GRB2, GSTK1, HCAR2, HDGF, HERC5, HGF, HIF1A, HLA-C, HMGA2, HMGB1, HMOX1, HNF4A, HOTTIP, HOXA5, HOXB7, HOXB9, HPGD, HRAS, HRC, HSPB1,
HSPB2, HSPB3, HTATIP2, HTR1D, HYAL2, HYOU1, ICAM1, ICOS, ID1, IFNA1, IFNA13, IFNAR1, IFNG, IGF1R, IGFBP3, IGFBP5, IGSF8, IL10, IL13RA2, IL15, IL17F, IL1A, IL1B, IL1RN, IL2,
IL23A, IL24, IL32, IL4, IL4I1, IL6, ING5, INHBA, INPP4B, INSR, IQGAP1, IRF8, IRX1, ITGAM, ITGB1, ITGB4, ITIH4, ITK, JAZF1, KANK2, KDR, KIF22, KIF5B, KISS1, KISS1R,
KLF8, KRAS, KRT19, L1CAM, LASP1, LCN2, LGALS7, LGALS7B, LGR4, LINC-ROR, LINC00963, LINC01194, LMCD1, LOX, LOXL2, LPAR1, LPAR5, LRP1, LRRC4, LTF, LUM, MACC1, MAGEA1, MAGED4, MAGED4B,
MAGEH1, MALAT1, MAOA, MAP2K4, MAP2K7, MAP3K7, MAP3K8, MAP4K4, MAPK1, MAPK14, MAPK3, MAPK7, MAPK8, MARCKSL1, MCAM, MDK, MDM2, MET, MGAT1, MGAT3, MID1, MIF, MIR100, MIR106A, MIR1247,
MIR126, MIR141, MIR143, MIR145, MIR148A, MIR17, MIR17HG, MIR182, MIR183, MIR185, MIR18A, MIR193A, MIR195, MIR197, MIR200C, MIR203A, MIR204, MIR205, MIR206, MIR21, MIR212, MIR214, MIR22, MIR222, MIR23B,
MIR25, MIR26B, MIR29C, MIR30A, MIR30C1, MIR30C2, MIR30D, MIR320A, MIR335, MIR33A, MIR33B, MIR34A, MIR34C, MIR361, MIR363, MIR409, MIR422A, MIR449A, MIR491, MIR573, MIR582, MIR629, MIR630, MIR708, MIR93,
MLF2, MLH1, MLLT11, MMP1, MMP12, MMP13, MMP14, MMP17, MMP2, MMP3, MMP7, MMP8, MMP9, MSC, MSH2, MT-CO2, MTA2, MTDH, MUC1, MYC, MYCL, MYCN, MYD88, MYO10, NCAM1,
NCF1, NCOA1, NCOA3, NEDD9, NES, NEU1, NEURL1, NFKB1, NGFR, NISCH, NME1, NME1-NME2, NME2, NMU, NOG, NOTCH2, NOX4, NPNT, NR1I3, NR2C2, NRAS, NUAK1, NUDCD1, OBP2A, OPRM1,
OR2AG1, OSM, P4HA2, PAEP, PAX3, PBK, PCBP1, PCSK7, PDGFD, PDGFRB, PDIA3, PDPN, PEBP1, PECAM1, PGK1, PHB1, PHLDA2, PHPT1, PIGR, PIK3CA, PIK3CB, PIK3CD, PIK3CG, PITPNM1, PKM,
PKN3, PLA2G6, PLAAT3, PLAAT4, PLAU, PLCG1, PLD2, PLG, PLOD2, PMEL, PNPLA2, PPP4C, PPRC1, PRDX6, PRKAR1A, PRKCA, PRKCI, PROX1, PRRT2, PRTN3, PSCA, PSMD6-AS1, PTCH1, PTEN, PTGES,
PTP4A3, PTPN1, PTPN12, PTRH2, PTTG1, RAB11FIP4, RAB31, RAB3D, RAD51, RAG2, RARA, RBM14, RBM14-RBM4, RBP2, RCAN1, RCC2, RET, RIGI, RIOK3, RIPK2, ROBO3, RPE65, RPL39, RPL7A, RPS3,
S100A2, S100A4, S100A8, SASH1, SATB1, SCARA5, SCFV, SCGB1A1, SDC1, SDC2, SDCBP, SELE, SELP, SERPINB2, SERPINE1, SERPINE2, SERPINF1, SETDB1, SFRP1, SFTPC, SGSM3, SH3PXD2B, SIM2, SIPA1, SIRT1,
SIX1, SKAP2, SKP2, SLC12A5, SLC22A3, SLC25A37, SLC2A1, SLC34A2, SLC4A9, SLC5A8, SLCO6A1, SMAD2, SMAD7, SMN1, SMN2, SMR3B, SMUG1, SNAI1, SNAI2, SND1, SNORD118, SOX9, SP1, SP7, SPARC,
SPG7, SPHK1, SPINK1, SPINT1, SPP1, SRCIN1, SRF, SS18, SSX2, SSX2B, STAT3, STIM1, STK11, STMN1, SUV39H1, SYNJ2, SYT1, TAFAZZIN, TAM, TAS2R38, TBC1D9, TBK1, TBX1, TBX2, TBX5,
TCEA1, TEK, TERT, TFPI2, TFRC, TGFB1, TGFB2, TGFBI, TGFBR1, TGFBR2, THBS1, THBS2, TIMM8A, TIMP1, TIMP2, TIMP4, TLR2, TLR4, TMBIM6, TMED3, TMPRSS4, TMSB4X, TNC, TNF, TNFAIP8,
TNFRSF11A, TNFRSF12A, TNFRSF9, TNFSF10, TNFSF11, TP53, TP53INP1, TP63, TRAF4, TRAF6, TRIM13, TRIM27, TRIM46, TRIM66, TRIP10, TRO, TSACC, TSC2, TSG101, TSHR, TSLP, TUSC2, TWIST1, TXNRD2, TYMS,
TYRP1, UCHL1, UGT8, UMPS, UPRT, USP25, UVRAG, VANGL1, VASH1, VAV3, VCAN, VCP, VEGFA, VEGFC, VEGFD, VIM, VMP1, VTRNA2-1, VWF, WIF1, WLS, WNT5A, WT1, WWOX, XIAP,
YAP1, YY1, YY1AP1, ZEB1, ZEB2, ZNF281, ZNF703
